# S-Methylcysteine

Organism: Homo sapiens
Source: DSigDB
Evidence: text mining of abstracts

Genes named with it (1):
- NPHS1 (NPHS1 adhesion molecule, nephrin): PMID 22138345, 22138345, 22212096, 22212096, 20923776
